Organism: Homo sapiens
Source: ChEA3 tissue library, innate immunity
Content: genes co-expressed with the factor in samples of this tissue

Co-expressed genes (300):
TMPRSS3, ATP5F1AP10, TAC4, IZUMO1, GSTT4, GRK7, AC006335.11, POTEI, TTLL9, KIF6, TPM4P1, LHFPL5, ZNF843, NXNL2, CNR2, TNFSF11, CFAP206, A2ML1, GPR83, UNC13C, TRPV3, FBXO16, RP11-231P20.6, PTPN3, PSMD10P2,
LIPC, MAGIX, AL596220.1, SLC5A12, LAMB4, EFCAB3, SAMD7, ZFP42, SPATA31D3, STPG4, AL023875.1, CFAP47, EPPK1, TMC7, ABO, ALG11, GLIPR1L2, XKR5, CATSPERT, RP11-467J12.2, ZNF519, PRR27, CDH7, GADL1, MYO3B,
IGHVII-28-2, TMPRSS2, HOATZ, RP11-454F8.2, KCNE4, ZNF716, AC008072.1, CCDC158, PCDHB11, PROM2, ACOXL, C4orf36, ZNF826P, IRAK1BP1, GNB5, GREB1, RPS4XP5, ANKRD34C, ZNF670-ZNF695, WTIP, ARL17A, WBP2NL, RASEF, RIPOR2, RBMY2FP,
HEPHL1, CTD-2554C21.2, ZNF321P, HERC2P5, CA5B, TUBGCP4, HERC2P8, RP11-809N15.3, EPPIN, CCDC169, ARGFXP1, ACSBG1, GSG1, PDE11A, ROCK1P1, TINAGL1, ADGRF1, CFAP97D1, KCNV1, PCDHB13, GNRHR2, AP002962.1, AP003068.18, FBXO15, MAEL,
EFCAB12, RDH16, PRDM5, AC008132.13, PPP1R26P1, RP11-762H8.2, C4BPB, KCNG4, TCAF2, STK31, CNTNAP5, CCDC171, IQCF3, TRIM58, FGF13, RP11-307A17.2, CYP1A2, XKR9, AC073333.1, TMPRSS4, MTND2P12, TPTE, MGAT4C, RANBP17, SLC9B1,
ZNF483, PLG, KIAA2012, LINC02210, HERC2P3, MDS2, DNM1P51, CCDC122, CDHR2, FOXL2NB, TCF23, RP11-58E21.1, ZNF500, KLRD1, HTN3, UPP2, LRRC18, TRDN, NOS1, ZC3H11D, TMEM116, TPH2, BSND, MARVELD2, RP11-23J9.6,
RP1-296G17.3, POF1B, ACSM2A, AC079753.4, HTN1, SLC19A4P, FAM153B, TSPAN10, HTR1D, DNM1P46, RP11-462B18.1, LGALS4, LPAL2, RP5-837O21.8, SLC1A6, NOX5, CFAP69, AL354828.2, PARP15, ZNF829, ANKRD45, PACRG, LRAT, EFCAB11, CFAP74,
RP11-424E7.5, TCP11L2, FAM120C, PAX1, AOPEP, C8orf34, FUT1, CYP4F3, AL138479.3, DNAH6, RIC3, TTC16, ZNF345, TMEM105, TOGARAM2, CDC7, UNC80, ORC4, ANKRD36BP2, FLG2, SLC27A5, CASP16P, DSG3, CFAP221, TECRL,
ALG1L6P, RP11-453N18.1, C1orf141, TAS2R30, RPL13AP7, UGT2B15, MKRN9P, GSTO2, AP000281.1, RP11-2I17.1, KRT15, DGCR5, ZNF90P1, DENND2C, PGCKA1, RP11-507M3.1, FRG2C, PLIN5, HIF3A, TLK2P1, TSSC2, COL28A1, RP11-749H20.3, FAM110C, CCT6B,
AKR1B15, FREM3, ANKRD30B, MOG, RPL17P22, LCLAT1, TMEM212, MCF2L2, MRPS16P3, RP11-308D16.2, SIM2, RP11-277P12.6, ABCC9, DNAJA1P5, SPATA6L, GTPBP3, BCRP2, RP11-254B13.4, RP11-2J18.1, OR4F13P, FLT3LG, ERVW-1, CDY1B, DEFA11P, CYP3A5,
MYLK3, SLC6A4, RP1-274L7.4, ABCC13, RP11-473E1.1, C10orf53, NYAP2, RP1-130L23.1, TCP11, IGSF9, ADAM32, MTND4P30, LRRD1, CCDC148, NBEAP1, RNF17, KRTAP5-11, RP11-624J6.2, TRPM6, DNAI4, SACK1F, IQANK1, FAM86C2P, AP1M2, FAM182B,
ANKRD7, OFD1P10Y, RP11-455G16.1, RPS3AP34, TMPRSS11GP, HIGD1B, TMEM182, OPRD1, TTPA, ZNF233, RP11-804M7.1, ACSL6, SHISA9, SLC9A4, MYOM3, FAM227B, COX6B2, DNAJC19P5, TCEANC, PARD6B, BHMT, FSIP2, SPATA31D1, OR13I1P, REXO1L1P

Transcription factor: GRHL2 (grainyhead like transcription factor 2)
